Organism: Drosophila melanogaster
Source: Alliance of Genome Resources disease annotations
Evidence codes: IEA electronic annotation

Associated genes (11):
- PGAP1 (Post-GPI attachment to proteins 1): implicated via orthology, IEA based on PGAP1 (Hsa)
- ohgt (ohgata): implicated, CEC (ohgt<ex1>|P{UAS-ohgt.G552X.Myc}unspecified) PMID:29530986; CEC (ohgt<ex1>) PMID:29530986; CEC (Df(3R)BSC621|ohgt<ex1>) PMID:29530986 | implicated via orthology, IEA based on Crbn (Mmu)
- CG3045 (uncharacterized protein): implicated via orthology, IEA based on PUS3 (Hsa)
- mle (maleless): implicated via orthology, IEA based on DHX9 (Hsa)
- Dronc (Death regulator Nedd2-like caspase): implicated via orthology, IEA based on CASP2 (Hsa)
- Nab2 (Nuclear polyadenosine RNA-binding 2): implicated, CEA (Nab2<ex3>) PMID:34791182; CEA (P{EP}Nab2<EP3716>) PMID:28793261; CEA (P{GD11745}unspecified) PMID:28793261; 4 more
- Nrx-IV (Neurexin IV): implicated, CEA (P{GD2436}unspecified) PMID:19896112
- CG12241 (uncharacterized protein): implicated via orthology, IEA based on SGSM3 (Hsa)
- Mgtor (Megator): implicated via orthology, IEA based on TPR (Hsa)
- PIG-G (Phosphatidylinositol glycan anchor biosynthesis class G): implicated via orthology, IEA based on PIGG (Hsa)
- obe (obelus): implicated via orthology, IEA based on ASCC3 (Hsa)

Further genes annotated to more specific terms (104):
CG11007, CG8300, CG11155, eEFSec, PIG-O, Tbcd, Rbf2, Apc2, eEF1delta, CG4041, HisT, CG7990, Sc2, brun, PIG-V, CG17807, GluRIIB, Rbsn-5, CG10804, Grik, Nsun2, Nmdar1, CG17027, CG31729, frj,
CG17026, Eaat1, PAN2, CG9986, Rbf, msn, CG1640, IntS11, LSm1, CG42271, Cdc2rk, CG7156, Rpt2, CG9391, Pus7, CG11109, MED23, Snx27, GluRIID, CG12128, teq, GluRIB, slo, Edc3, CG17028,
CG17029, Ufc1, sfl, CG10137, Epg5, stj, l(2)gd1, capu, sick, PIG-Wb, eIF3f2, CG5013, Ca-Ma2d, CG10927, Ank, Ostgamma, Apc, SerRS, Naa20A, rig, Taf2, CG2126, lin, PIG-Wa, stol,
clumsy, CG10646, TrpRS-m, PGAP2, Trs33, unc-13, CG5510, ValRS, PIG-C, Trm1, CaMKII, sif, Glos, CG43066, alpha-Man-Ib, GluRIIE, eIF3f1, Elp2, CG11396, PGAP3, SWIP, Taf13, Mettl5, KaiR1D, mute,
GluRIA, HERC2, Kdm5, CG8950

Disease: autosomal recessive intellectual developmental disorder
A intellectual disability characterized by an autosomal recessive inheritance pattern.
Identifier: DOID:0060308
Synonyms: autosomal recessive mental retardation; autosomal recessive non-syndromic intellectual disability; autosomal recessive non-syndromic mental retardation
Parent terms: is a autosomal recessive disease; is a intellectual disability
Child terms with annotated genes: neurodevelopmental disorder with microcephaly, absent speech, and hypotonia (1); neurodevelopmental disorder with seizures and impaired intellectual and language development (1); neurodevelopmental disorder with parkinsonism or other movement abnormalities (1); Damseh-Danson neurodevelopmental disorder (1); neurodevelopmental disorder with microcephaly, epilepsy, and brain atrophy (1); infantile hypotonia with psychomotor retardation and characteristic facies-3 (1); autosomal recessive intellectual developmental disorder 82 (1); Brunet-Wagner neurodevelopmental syndrome (2); Kariminejad neurodevelopmental syndrome (1); neurodevelopmental disorder with hypotonia, epilepsy, and absent speech (1); neurodevelopmental disorder with spasticity and poor growth (1); early onset progressive encephalopathy with brain atrophy and thin corpus callosum (1); hyperphosphatasia with impaired intellectual development syndrome (7); neurodevelopmental disorder with cerebellar atrophy and motor dysfunction (1); neurodevelopmental disorder with language delay and seizures (1); spastic tetraplegia, thin corpus callosum, and progressive microcephaly (1); neurodevelopmental disorder with spastic paraplegia and microcephaly (1); neurodevelopmental disorder with spasticity, thin corpus callosum, and decreased brain white matter (1); developmental delay with variable cardiac and renal congenital anomalies and dysmorphic facies (1); Al Kaissi syndrome (1); autosomal recessive neurodevelopmental disorder with or without hyperkinetic movements and seizures (1); cerebellar atrophy, developmental delay, and seizures (1); cerebellar atrophy with seizures and variable developmental delay (3); early-onset progressive encephalopathy with brain atrophy and spasticity (1); mitochondrial neurodevelopmental disorder with abnormal movements and lactic acidosis, with or without seizures (1); neurodevelopmental disorder with microcephaly, ataxia, and seizures (1); neurodevelopmental disorder with microcephaly, seizures, and cortical atrophy (1); FICUS syndrome (1); Li-Takada-Miyake syndrome (1); neurodevelopmental disorder with dysmorphic facies, brain anomalies, and seizures (1); neurodevelopmental disorder with growth impairment, quadriparesis, and poor or absent speech (1); neurodevelopmental disorder with poor growth, seizures, and brain abnormalities (1); neurodevelopmental disorder with poor or absent speech, dysmorphic facies, and behavioral abnormalities (1); neurodevelopmental disorder with progressive spasticity and brain abnormalities (1); neurodevelopmental disorder with thin corpus callosum, hypotonia, and absent language (1); neurodevelopmental disorder with white matter abnormalities and gait disturbance (1); neurodevelopmental disorder with microcephaly, cortical malformations, and spasticity (1); autosomal recessive intellectual developmental disorder 72 (1); Rafiq syndrome (1); autosomal recessive intellectual developmental disorder 13 (1); neurodevelopmental disorder with brain abnormalities, poor growth, and dysmorphic facies (1); autosomal recessive intellectual developmental disorder 1 (1); autosomal recessive intellectual developmental disorder 2 (1); autosomal recessive intellectual developmental disorder 3 (1); autosomal recessive intellectual developmental disorder 5 (1); autosomal recessive intellectual developmental disorder 6 (7); autosomal recessive intellectual developmental disorder 7 (1); autosomal recessive intellectual developmental disorder 14 (1); autosomal recessive intellectual developmental disorder 18 (1); autosomal recessive intellectual developmental disorder 27 (1); autosomal recessive intellectual developmental disorder 37 (1); autosomal recessive intellectual developmental disorder 38 (1); autosomal recessive intellectual developmental disorder 40 (1); autosomal recessive intellectual developmental disorder 43 (1); autosomal recessive intellectual developmental disorder 44 (1); autosomal recessive intellectual developmental disorder 46 (1); autosomal recessive intellectual developmental disorder 47 (1); autosomal recessive intellectual developmental disorder 48 (2); autosomal recessive intellectual developmental disorder 50 (1); autosomal recessive intellectual developmental disorder 52 (1)
